Set: PDE9A
Species: Homo sapiens
Database: Harmonizome dataset Pathway Commons Protein-Protein Interactions
Description: phosphodiesterase 9A. The protein encoded by this gene catalyzes the hydrolysis of cAMP and cGMP to their corresponding monophosphates. The encoded protein plays a role in signal transduction by regulating the intracellular concentration of these cyclic nucleotides. Multiple transcript variants encoding several different isoforms have been found for this gene. [provided by RefSeq, Jul 2008] (NCBI Entrez Gene Database, 5152)
Link: http://www.ncbi.nlm.nih.gov/gene/5152
Set type: interacting protein
Association: protein-protein associations from low-throughput or high-throughput protein-protein interaction data
Measurement: association by data aggregation

Genes (4):
- TRIM32 (tripartite motif containing 32)
- HNF4A (hepatocyte nuclear factor 4 alpha)
- PHYHIPL (phytanoyl-CoA 2-hydroxylase interacting protein like)
- PPAT (phosphoribosyl pyrophosphate amidotransferase)
